# integrin binding

Organism: Caenorhabditis elegans
Source: Gene Ontology annotations
Aspect: molecular function
Evidence codes: IBA biological aspect of ancestor; IPI physical interaction; TAS traceable author statement

Binding to an integrin.

Genes annotated directly (5):
- tln-1 (FERM domain-containing protein;I/LWEQ domain-containing protein;Talin central domain-containing protein): enables, IBA
- unc-112 (Protein unc-112): enables, IPI with pat-3 PMID:22761445; IBA
- pat-4 (Integrin-linked protein kinase homolog pat-4): enables, TAS PMID:12015115; IPI with unc-112 PMID:22761445
- pat-3 (Integrin beta pat-3): enables, IBA
- nfm-1 (FERM domain-containing protein): enables, IBA

Identifier: GO:0005178
Parent terms: is a signaling receptor binding; is a protein-containing complex binding; is a cell adhesion molecule binding
